positive regulation of synaptic vesicle recycling
Xenopus laevis, Gene Ontology annotations

Any process that activates or increases the frequency, rate or extent of synaptic vesicle recycling.

Identifier: GO:1903423
Synonyms: up regulation of synaptic vesicle recycling; up-regulation of synaptic vesicle recycling; upregulation of synaptic vesicle recycling
Parent terms: is a positive regulation of transport; is a regulation of synaptic vesicle recycling
Regulates: positively regulates synaptic vesicle recycling
Aspect: biological process
Evidence codes: ISS sequence or structural similarity

Genes annotated directly (1):
- plaa.S (phospholipase A2-activating protein S homeolog): acts upstream of or within, ISS
